SDHAF2
Homo sapiens, miEAA, NPInter mature

microRNAs (10):
hsa-miR-328-3p, hsa-miR-450b-3p, hsa-miR-1272, hsa-miR-1227-3p, hsa-miR-764, hsa-miR-877-3p, hsa-miR-663b, hsa-miR-370-3p, hsa-miR-541-3p, hsa-miR-769-3p
